Organism: Rattus norvegicus
Source: Rat Genome Database disease ontology annotations
Evidence codes: ISO sequence orthology

Genes annotated directly (6):
- Chd7 (chromodomain helicase DNA binding protein 7): ISO from ClinVar PMID:25741868
- Dnah11 (dynein, axonemal, heavy chain 11): ISO from ClinVar PMID:24033266
- Ep300 (EP300 lysine acetyltransferase): ISO from ClinVar PMID:25741868
- Kif1a (kinesin family member 1A): ISO from ClinVar PMID:25741868
- Prkaca (protein kinase cAMP-activated catalytic subunit alpha): ISO from ClinVar PMID:25741868
- Tgfb2 (transforming growth factor, beta 2): ISO from ClinVar PMID:25046559

Disease: Complete Atrioventricular Septal Defect
Identifier: DOID:9005640
Synonyms: Common atrioventricular canal; Complete atrioventricular canal
Parent terms: is a mitral valve insufficiency
